GNF-PF-1644
Homo sapiens, DGIdb

Targets (11):
- ATAD5 (ATPase family AAA domain containing 5): DTC
- ATXN2 (ataxin 2): DTC
- BAZ2B (bromodomain adjacent to zinc finger domain 2B): DTC
- EHMT2 (euchromatic histone lysine methyltransferase 2): DTC
- GLP1R (glucagon like peptide 1 receptor): DTC
- HTT (huntingtin): DTC
- IDH1 (isocitrate dehydrogenase (NADP(+)) 1): DTC
- KDM4A (lysine demethylase 4A): DTC
- MAPT (microtubule associated protein tau): DTC
- NFE2L2 (NFE2 like bZIP transcription factor 2): DTC
- SMAD3 (SMAD family member 3): DTC
